Organism: Mus musculus
Source: MSigDB 2026.2.Mm, GO cellular component

Members (5):
- Dbn1 (drebrin 1)
- Fmr1 (fragile X messenger ribonucleoprotein 1)
- Map2 (microtubule-associated protein 2)
- Nsf (N-ethylmaleimide sensitive fusion protein)
- Src (src proto-oncogene, non-receptor tyrosine kinase)

Gene list: GOCC_DENDRITIC_FILOPODIUM
dendritic filopodium
Exact source: GO:1902737
